# phosphatidylinositol-3-phosphate biosynthetic process

Organism: Caenorhabditis elegans
Source: Gene Ontology annotations
Aspect: biological process
Evidence codes: IBA biological aspect of ancestor; IDA direct assay; IEA electronic annotation; IMP mutant phenotype

The chemical reactions and pathways resulting in the formation of phosphatidylinositol-3-phosphate, a phosphatidylinositol monophosphate carrying the phosphate group at the 3-position.

Genes annotated directly (5):
- Y34B4A.2 (UV radiation resistance-associated gene protein-like): involved in, IBA
- age-1 (Phosphatidylinositol 3-kinase age-1): involved in, IBA
- T23G11.7 (HAUS6_N domain-containing protein;Vacuolar protein sorting-associated protein VTA1 homolog): involved in, IBA
- vps-34 (Phosphatidylinositol 3-kinase catalytic subunit type 3): involved in, IMP PMID:22272187; IDA PMID:26783301; IBA
- piki-1 (Phosphatidylinositol 3-kinase piki-1): involved in, IMP PMID:22272187; IBA

Genes annotated directly: involved in, IEA (4):
unc-26, inpp-4B, figo-1, atl-1

Identifier: GO:0036092
Synonyms: phosphatidylinositol-3-phosphate anabolism; phosphatidylinositol-3-phosphate biosynthesis; phosphatidylinositol-3-phosphate formation; phosphatidylinositol-3-phosphate synthesis; PI(3)P biosynthesis; PtdIns3P biosynthesis
Parent terms: is a phosphatidylinositol phosphate biosynthetic process
